Organism: Caenorhabditis elegans
Source: WormEnrichr library GO Cellular Component 2018
Set type: genes annotated to a Gene Ontology cellular component

Genes (17):
- bop-1 (Ribosome biogenesis protein BOP1 homolog)
- C16A3.6 (Protein MAK16 homolog)
- C18A3.3 (putative rRNA-processing protein EBP2 homolog)
- C43E11.9 (60S ribosome subunit biogenesis protein NIP7 homolog)
- eif-6 (Eukaryotic translation initiation factor 6)
- F44G4.1 (Brix domain-containing protein F44G4.1)
- F53E10.6 (RRP15-like protein)
- H06I04.3 (Putative rRNA methyltransferase;rRNA methyltransferase)
- lpd-6 (Brix domain-containing protein)
- pro-2 (Nucleolar complex protein 2 homolog)
- rrp-1 (Ribosomal RNA processing protein 1 homolog)
- rrsr-1 (Ribosome biogenesis regulatory protein homolog)
- W09C5.1 (Ribosome biogenesis protein NSA2 homolog)
- wdr-12 (Ribosome biogenesis protein WDR12 homolog)
- wdr-37 (WD repeat-containing protein 37)
- znf-593 (Zinc finger protein 593 homolog)
- znf-622 (C2H2-type domain-containing protein)

Set: preribosome, large subunit precursor (GO:0030687)
